Organism: Homo sapiens
Source: miEAA, NPInter mature

microRNAs (5):
hsa-miR-1207-3p, hsa-miR-149-3p, hsa-miR-1909-3p, hsa-miR-1915-3p, hsa-miR-92a-1-5p

microRNA set: SIGIRR
